Transcription factor: ZNF597 (zinc finger protein 597)
Species: Homo sapiens
Database: ChEA3 tissue library, fibroblast
Content: genes co-expressed with the factor in samples of this tissue

Co-expressed genes (300):
AC114760.1, KB-67B5.12, RP5-979D14.1, FTH1P26, HMGN1P17, RP11-338L22.3, AC078899.3, RPS12P20, RP11-553D4.2, RP11-486B10.4, GNRH2, RP11-45J1.1, RP11-400K9.2, RP11-974F13.1, CTD-2008P7.5, RPSAP62, RP11-340I6.5, RP1-228H13.2, RP11-420C9.1, DUSP28, RPS23P3, RPL30P1, GTF2IP14, UBXN2B, RP11-62J1.3,
RP11-101B14.1, NMBR, DUOXA1, RP11-405F3.2, PSMC1P12, NCAPGP2, SLC25A5P4, FGF10, RBMXL1, PGAM4, MRPS33P2, RP11-550I15.1, RPS12P24, RPS24P17, AIMP1P1, RP11-16E18.1, FAM120B, TMEM132D, ULK4P1, MIA-RAB4B, ITGB7, OR2A1, BNIP3P10, GTF2IP5, RP11-567O18.1,
RPL35P8, RP11-129H15.1, TMEM161BP1, AXDND1, SLC25A38P1, ULK4P2, RP11-673D15.9, RP11-458F8.3, SFR1P1, RPSAP2, FCF1P5, RPSAP66, POU5F1P4, RGPD4, RNF103-CHMP3, SUCLA2P2, TBC1D31, CACNA2D3, SAP18P3, ZNF33BP1, RP11-589F5.4, RPS6P2, CEACAM3, SDAD1, RP11-214J9.1,
AC004381.6, MRPL15P1, HMGN2P11, AP3M1, RP11-662B19.1, ZNF263, MED28P1, ULK4, RPL27AP8, SETP9, RP11-77P16.1, RPSAP57, UQCRC2P1, BTF3P13, AKR1C5P, NMD3P2, RP11-169K17.2, RPL7P30, RPL7P36, CCDC140, CTC-470C15.1, ABRAXAS1, BNIP3P17, RP1-309K20.6, RP11-463H24.1,
EEF1B2P5, TGIF1P1, RP11-201O14.1, SAR1AP4, ANKHD1, RPL21P109, FABP7P1, RP5-1118D24.2, HMGN2P41, AC007919.19, KLF2P1, RP11-11C20.1, RPS5P7, GS1-531I17.2, KIAA1586, UPF2, HNRNPH1P2, NBEAP1, HNRNPA1P69, ZNF117, XXYAC-YRM2136_A.2, TOPAZ1, NLRP5, IQCF1, ATP5PBP3,
RP11-157K17.5, ZW10, LRRC37A2, ATP5PBP5, DRC5, RPL7P28, DYNLT3P2, RLIG1, TRMT5, RPS6P7, RP11-540B6.2, RP1-308E4.1, GDPD3, HILPDA, ZNF222, THAP12P9, UTP14C, C3orf49, IL9R, ABC7-42391500H16.4, ZNF436, RP11-137J7.3, RPL36AP41, RP11-216N21.2, RPL35AP21,
ZBTB1, PCYOX1L, OSTCP5, RP11-1217F2.22, VIPAS39, PBX3, RPL7AP57, AP000797.1, VPS13B, UBE2Q2P6, PCNAP3, ZNF555, AC104308.2, RPL7P25, ZNF737, NDUFA9P1, RP11-548N1.1, UFL1, ATP5PBP1, TMEM63C, BEND3P1, FBXO11, MOSPD1, SNORC, CYCSP24,
PPIL4, ATG14, OLFML1, FBXL13, RP11-142L4.3, SNX13, CUTC, F8, ZNF451, RP11-305O4.2, GPR75-ASB3, MTND4P13, RPL34P26, PARS2, ZDHHC13, SRSF3, RPL23AP61, OR10V1, RPS7P13, MKRN2OS, CTB-162E12.1, WDR5B, RP11-325L12.3, WAPL, RP1-172N19.4,
RP11-631M6.3, PATE4, RP11-3K24.1, ZFX, DPY19L2P4, FBXL2, CCDC136, RP11-325L12.5, GTF2A1L, ZNF227, POLR2KP1, RNASEL, RP11-252I13.1, RP11-1319K7.1, RP11-195E2.2, RP13-33H18.1, SLC25A5P6, RP11-573G6.2, NAA15, DNAAF19, OR7E59P, NOL8P1, NCK1, RAD51B, RP11-79P5.3,
NUDT3, RP11-809H16.3, RP11-331H2.3, FBXW2, SLC2A9, RP11-534L6.3, PIK3CA, C9, TCTN3, SNX18P10, HCST, MTND4P16, DTWD1, ATG12, CCT8P1, PRORP, TRBV13, KIAA0753, MARK2P17, CFAP61, SSX13P, RP11-478H16.1, SUDS3, NUMB, CREB1,
AC125238.3, RP13-88F20.1, RPL7AP33, CTC-463N11.1, RPL34P1, RP11-384C12.1, STYX, PHF14, SNX2P2, DUXAP1, SNRPFP4, PSTK, ZBED5, SNX18P25, SETP1, ARL4C, BMS1P8, YME1L1, FAM106A, DENND4C, NPM1P10, EIF4A1P1, ABCE1, JMJD1C, DIS3,
DCTN5, AC105402.2, GATB, AC069154.4, RP11-212D19.4, CERT1, ACTL7A, CTD-2312P21.1, ARL14EP, RP11-644F5.15, TAF9B, OR6M1, CLASP1, CEP83, BCAT1, PAX4, CDH12P2, IKZF5, SEC23IP, RP11-667M19.4, ZFAND1, ZNF654, RPS12P21, ATP5PDP2, CTA-268H5.9
